Organism: Danio rerio
Source: Alliance of Genome Resources disease annotations
Evidence codes: IEA electronic annotation

Associated genes (1):
- cdh15 (cadherin 15, type 1, M-cadherin (myotubule)): implicated via orthology, IEA based on CDH15 (Hsa)

Disease: autosomal dominant intellectual developmental disorder 3
An autosomal dominant intellectual developmental disorder that has material basis in an autosomal dominant mutation of the CDH15 gene on chromosome 16q24.3.
Identifier: DOID:0070033
Synonyms: autosomal dominant mental retardation 3; autosomal dominant non-syndromic intellectual disability 3; CDH15-RELATED CONDITION; INTELLECTUAL DISABILITY, AUTOSOMAL DOMINANT 3; MRD3
Parent terms: is a autosomal dominant intellectual developmental disorder
